# chloride channel complex

Organism: Xenopus tropicalis
Source: Gene Ontology annotations
Aspect: cellular component
Evidence codes: IBA biological aspect of ancestor; IEA electronic annotation

An ion channel complex through which chloride ions pass.

Genes annotated directly (3):
- clcn7 (chloride channel, voltage-sensitive 7): part of, IBA
- ttyh3 (tweety family member 3): part of, IEA
- cftr (cystic fibrosis transmembrane conductance regulator): part of, IEA

Identifier: GO:0034707
Parent terms: is a monoatomic ion channel complex
